BRD4 (bromodomain containing 4) (part 14 of 18)
Homo sapiens, GTRD 20.06

Method: at least one ChIP-seq meta-cluster of the factor in the promoter, -1000 to +100 bp from the transcription start site

Bound genes, continued:
KLHL10, LINC00452, ASCL4, AC011995.1, SRPX, CARTPT, RNA5SP294, ENSG00000279096, MARK2P14, HUS1B, LINC01254, PCOLCE2, MAPK8, AC106822.1, SNORA84, EOLA2-DT, AGXT2, PRR22, RNU2-50P, MIR4725, SIAH3, NAPA, AL158206.1, LIN28B-AS1, ENSG00000233691,
ENSG00000231397, SNORD36C, PDHX, ENSG00000226007, ENSG00000204031, ENSG00000270780, HNRNPA1P49, MIR1913, TMEM74, MED1, DSG1, ENSG00000278998, COL9A2, RNF213, MCCC2, PPP2CB, ENSG00000213018, BNIP3L, PSMC1P3, CCDC97, TYMSP2, HPCA, AMER2, DPP4, RDH11,
PCID2, AC243830.2, LOC105372705, PDE11A, AL133163.2, NAXD-AS1, DIMT1P1, MIR4659B, PROKR1, AC113391.2, MIR548AC, CCDC7, ENSG00000225672, TRBV12-3, DACH2, ZNF341-AS1, ZNF839, TAF13P2, RPS15AP1, ENSG00000279264, ENSG00000251445, SFTA1P, RNU7-1, AC007495.1, AC087190.1,
RPL17P24, TRAV26-2, SFTPC, ENSG00000234001, ACTN1-DT, SMUG1, TENT2, AC005757.1, EYA3, KXD1, AC092807.2, ENSG00000259821, STMND1, ACTB, KCNK4-CATSPERZ, ZSCAN10, MSS51, RN7SL541P, AC008875.1, DPAGT1, SNORD42A, AL080276.2, ENSG00000279716, NMD3, POR,
ENSG00000223715, MESP2, RN7SKP92, ENSG00000230415, LOC100507384, ENSG00000280351, PNPT1, ENSG00000248767, NPHP3, SCP2, AC007114.2, MIR4664, AC093424.1, RN7SL426P, RPL9P25, AL110503.1, ENSG00000232789, LOC100420899, IFNA16, RNA5SP206, AL353152.1, ENSG00000115239, ZNF33A, ROR1-AS1, HSD17B2,
ENSG00000259557, ELN, KRTAP5-8, RNA5SP269, MAN2C1, RNA5SP472, SSR4P1, AC131956.1, ST3GAL4, RPL10AP2, SLC2A11, IKZF1, ENSG00000229970, ENSG00000226043, RPL10P17, AL009181.1, ENSG00000251284, SNORD65, AC092119.3, ENSG00000224927, NANOG, LOC100271832, EIF2S1, LAYN, AC137579.2,
RNU6-26P, MIIP, ENSG00000261220, FERMT3, SNORD116-28, EBP, AL359694.2, ENSG00000269533, AC021188.1, RNA5SP519, LINC00261, C8orf58, SPATA2P1, AP002802.1, MRPS9-AS1, ENSG00000213642, NEXN, ENSG00000261423, ENSG00000275359, ENSG00000275339, SLC35G2, HUNK, ENSG00000237301, ENSG00000262495, AP000474.1,
ENSG00000213740, IL1R2, H3P18, RNU6ATAC19P, ENSG00000256725, ENSG00000233410, RPL6P25, HINT2, TMEM164, MIR1260A, NEK1, TSPAN3, ENSG00000280817, GPM6A-AS1, PRKG2, AC023442.3, ENSG00000235120, ENSG00000258212, AC027243.2, AC010531.7, SSRP1, TLL1, BNIP3P11, AC092120.1, ARID4A,
ENSG00000226808, INS-IGF2, LOC100128601, MIR10B, RN7SL783P, EIF5, GPT2, GLI3, AL356055.1, MEG3, SEPTIN7P8, SRPK2P1, LINC01503, AC112693.3, LOC100422687, IQCF4P, MELTF-AS1, LOC285638, LOC401703, PKIA-AS1, GPR89P, LINC03109, AL589642.2, PRELID3A, MEGF11,
ENSG00000267321, ENSG00000217085, C1QL3, ZNF226, G3BP1P1, ENSG00000224968, ENSG00000272508, REEP4, SNHG28, CRK, GJC1, PCDHB7, UBE2Q2P13, ENSG00000279511, RPL26L1, MIR3686, AC005180.2, ENSG00000271192, RNU6-112P, AC096540.1, NOP35P1, ZNF385B, ENSG00000283451, GNG8, NXPH3,
ENSG00000273340, CDC45, CSK, MBNL1-AS1, PPP1R15A, NBAS, LOC101927511, SOX14, RARRES2P6, AC034213.1, AHR, ENSG00000251619, SULF2, LOC105379051, AP000873.3, LOC124900271, TATDN2, UNC93B1, MIR6079, ACSL1, DUSP12, AL354707.1, TRIM6-TRIM34, AL451085.1, TMSB4X,
LOC124904669, AL096869.3, PCDHA8, ENSG00000268995, AL354836.1, ENSG00000279482, ENSG00000258964, BECN1, MIR133A1HG, EDNRB, ENSG00000224897, ENSG00000251661, ENSG00000267110, LINC00917, RNU6-151P, CSNK1A1L, ENSG00000235683, SNX31, CDH22, GIMAP6, SETBP1-DT, NECAB2, AC112484.3, RNPC3-DT, LINC01772,
LOC101927237, DPP10-AS1, PANO1, MIR548J, ENSG00000224850, LOC100422188, ENSG00000229276, ENSG00000234588, PLP1, LOC390846, H4C1, NDP-AS1, ATP5MG, CFAP90, ENSG00000248162, ENSG00000231715, AC130371.1, SOX2-OT, AC007557.3, MGST1, AC051619.7, RN7SL455P, ENSG00000280073, LINC02093, MYO16,
ENSG00000223519, RPL32P30, MUC5B, ENSG00000232105, LOC124903098, LINC00678, RN7SKP222, SRRM3, TCF3, BOP1, BLMH, ENSG00000270775, ENSG00000249262, NDUFB8P1, MTCO3P10, OR10A3, AP001363.2, RN7SL138P, UNK, AC115619.1, UXS1, RPS2P14, TNK1, ENSG00000254786, ENSG00000231292,
RNF115, DLAT, RNU6-220P, ENSG00000270993, ENSG00000224277, ENSG00000249183, RHCE, ENSG00000229647, ENSG00000214189, ENSG00000232875, ZNF441, PPP2R2B, FZD6, SNORD15B, MIR1587, MIR4529, ENSG00000257237, SOAT2, NET1, RPS9P4, LINC01613, AL133410.1, ENSG00000266120, ENSG00000217495, AP001596.1,
TREX1, AC017002.1, ENSG00000266988, AC021733.2, PPIAP84, MAP3K1, JTB, ENSG00000232857, RN7SL381P, FRMPD1, IGLV1-51, SORT1, ABI3BP, ENSG00000203588, ENSG00000269148, RAPSN, LOC100421028, ENSG00000271701, CNPY2, ENSG00000257966, MATN1-AS1, PEX5, NSMCE1-DT, SLC3A2, MGAT3-AS1,
ENSG00000234813, IGHV3-16, SMG1P1, GTF2E2, LOC124900306, AC104664.1, MIR6895, PRSS3P4, IL25, CALCOCO2, LINC03008, LINC01397, RBM23, SRL, GLIPR1L2, ENSG00000276206, AC004263.1, IGSF1, AC068790.6, ENSG00000280043, OTUD3, ENSG00000279354, IGFL2, KLHDC8B, RPS14,
COL4A5, NRG3, GPRIN3, RPLP0P12, SPATA13, PDE8B, SERPINB7, AC074050.3, ENSG00000227307, SF3B1, ENSG00000234283, PJA2, MIR548C, LOC124900285, S100P, ZDHHC24, ENSG00000234713, TFAP2A, ENSG00000256986, FANCD2OS, MAU2, HIST2H2BB, PTPMT1, NEDD9, AC008121.2,
DBNDD1, H6PD, LOC105373757, NR4A1, EPB41L4A-AS3, MKRN3, KRT8P32, FAM43A, RNU6-1130P, CDH2, FBXO32, AC137834.2, ZNF542P, FARSA, RN7SL73P, RNU4-26P, PNLIPRP3, IGLVI-63, SPINK6, ENSG00000281348, CFB, KRTAP3-4P, NUP37, DNAJA2-DT, RNU6-1145P,
RNU6-920P, OR10B1P, MT-TC, AC008760.2, ZNF229, PCDHB1-AS1, MKX, AL591848.3, ENSG00000267303, MAPKAPK2, NECTIN1, ALPI, MIR4500HG, ENSG00000224834, AARS2, MCL1, AC234917.1, ENSG00000229334, LAMTOR5, NUTM2B-AS1, NLRP1, SREK1IP1P2, CCR6, ENSG00000241721, ENSG00000281825,
ENSG00000228532, VPS13A-AS1, SNORD88C, RNU2-11P, PDHB, MRPS36P3, ARID1B, SPPL2B, AP003059.1, ASB16, ADAMTS4, MIR1266, ATP8B4-AS1, GSTO3P, ENSG00000280717, AS3MT, AC011586.1, EFCAB11, ENSG00000225336, CCNB2P1, RN7SKP38, LOC105373496, SENP2, ZNF205, RNU6-176P,
HSD17B10, GGCX, PKP4, MIR548A2, AC010271.2, ENSG00000280381, AC005261.2, ATP2C1, CUBNP3, IGLC2, HSPD1P8, NRDE2, LOC124905068, SPECC1L-ADORA2A, ENSG00000258665, RPL21P31, SPANXB1, GCSAML, AC106028.3, FBXW11P1, AP000547.3, ZNF890P, ENSG00000227832, AC023511.1, ATF7IP2,
ENSG00000234535, MIB1, ENSG00000276048, ENSG00000279433, AL136298.1, ENSG00000232354, HACD4, LRRIQ1, AC106745.1, RNA5SP41, LOC101927143, PABPC5-AS1, ENSG00000232690, AL096828.2, INSIG1-DT, RPL23AP12, LINC02610, LINC01256, C2orf72, ZRANB2-DT, RPS6P3, CYS1, ATP1B2, BBC3, MED22,
BRD4, SRSF7, RPS15P1, AC005580.1, AL122023.1, FGD5-AS1, SLC20A2, ZNF346, SNX16, CCNG1, SGCA, MIR181C, HDHD5-AS1, FAM3D-AS1, ENSG00000236086, RNU6-764P, RNU6-307P, RNU6-810P, ENSG00000262879, PPM1E, SPINK8, ENSG00000227644, THAP3, MIR193B, RPS28P2,
AC087623.1, MINAR2, ADAMTS9, MIR5091, ZC2HC1A, GNG12, ENSG00000241416, C8orf82, SPRR4, LINC00970, ALDH1L1, PPP1R11, AC103726.1, MICAL1, RPL21P92, ENSG00000243679, TRAPPC13, MAP2K3, RN7SL507P, RSL24D1, ENSG00000279821, WNT7A, ENSG00000279777, SYNGAP1, MAPK15,
UBE2DNL, ENSG00000259221, BTBD3, ENSG00000230249, RN7SL364P, S100PBP, Z82185.1, NOVA1, PIRAT1, SRRM2, DLG1-AS1, RNF141, UFC1, MIR6762, LOC105379699, ENSG00000277541, SLC4A2, ENSG00000111780, LINC02123, ENSG00000261239, ENSG00000225358, ENSG00000227133, LOC124905176, PALM2AKAP2, DPH5-DT,
MTCO3P13, AL589642.1, VDR, ENSG00000274922, AC104836.1, RNU6-178P, NUGGC, HAUS4, AL499627.1, VCAN-AS1, AC104187.1, NPHP4, BCAT2, ENSG00000240063, ENSG00000251552, ENSG00000259899, DEFB121, ENSG00000232947, DHRS4, ENSG00000270679, SYN1, ENSG00000233859, TMPRSS12, AL096799.1, MIR5589,
AC024267.3, ENSG00000283485, AL451042.1, FAM111A, AC090044.1, RAP1GAP, ENSG00000273252, TRMU, ENSG00000255182, CDC27, ATP11C, SRP14P5, RNU6-769P, COX6CP7, ELOAP1, KCNIP2-AS1, ENSG00000277465, RPL8P3, AL353708.3, DUXAP11, ENSG00000272299, SNX3, KDM5D, ENSG00000275146, ARAF,
AC026391.1, ENG, RNU6-725P, ADAMTS5, HAUS6, LINC00507, RNF170, AP002893.1, ENSG00000253438, ENSG00000254811, MINCR, ZNF98, ENSG00000259372, AC019257.2, KLHL41, NUP160, MZT1, EPHA7, PABPC4, NCF4-AS1, MIR4773-1, AC087623.3, ENSG00000231113, LINC01221, ENSG00000258608,
BYSL, PTPN14, GSTT4, AP001172.2, TMEM167B, SLC16A14, ENSG00000213443, AC147067.1, BLVRB, RPL17P28, FSTL1, AC124067.1, CDYL, LINC02576, TSPAN7, MCIDAS, RNVU1-32, SLC38A2-AS1, RPL9P12, ALPK1, SOST, ZNF157, SLC4A11, SRGNP1, ZNF507,
CAPN13, MAP1S, RN7SL45P, PFDN5, ENSG00000263219, AL355607.1, FAM47A, ENSG00000237936, JHY, TRGV5, LARP6, ENSG00000268847, ENSG00000257129, RNU4-69P, ENSG00000268742, RUFY1-AS1, ENSG00000264388, ENSG00000223831, MRPS18A, RN7SKP297, PPP1R13B, ENSG00000280379, ZG16B, RNA5SP346, ENSG00000267001,
AC020978.4, CCDC146-AS1, SOCS5P3, H2AZ1, ENSG00000226595, PHF23, ENSG00000279753, ENSG00000267765, AOX2P, CSNK1G2, TRIQK, ZDHHC11, C1orf198, LINC02404, ENSG00000258999, AC005256.1, ENSG00000224566, CD3D, PIP4P1, AMBP, SMIM47, AL109741.3, LINC01905, NGRNP4, ENSG00000277782,
GPC6, PBX2, OR5K1, MT-TK, CCDST, ENSG00000262791, AC112495.1, MIR6829, MIR643, LOC105373418, TOP1, EIF3I, ABCE1P1, JUN, ENSG00000277119, ENSG00000279798, ENSG00000229212, ENSG00000215478, MTND6P11, PDE9A-AS1, KPNA6, RNU6-73P, RNU7-136P, OTX2, RN7SL692P,
H2BC2P, RPS19P2, LILRA2, SIRT1, ENSG00000220585, ZC3H11A, AC003986.3, LOC124904983, AC004775.1, PSMD7-DT, GLA, MPRIP, RPL39L, ZBTB37, LINC02622, ENSG00000277469, NUDC, HPCAL1, ENSG00000250721, ENSG00000258017, RN7SL36P, ENSG00000280248, DNAH17, ENSG00000230832, LOC645482,
AC061975.1, ENSG00000261281, AC112907.1, KHDRBS2, ENSG00000226419, PMEPA1, EEF1A1P19, ENSG00000267570, ICMT-DT, AC007349.3, CCDC167, RN7SL285P, RNU6-223P, ENSG00000233511, AL031600.3, MYB, HNRNPH2, ENSG00000281566, CD164L2, AC127002.2, AC069234.4, LINC00907, AL391704.2, MED9, LOC100130268,
RHOXF1P1, AC018926.1, USP46, ENSG00000264070, ENSG00000239995, ENSG00000232121, MIR4324, JUND, RGS12, IDE, DNAAF11P1, NELFB, RNU1-73P, GLUL, C2orf66, AGBL3, FUT2, ENSG00000250485, LDHB, LINC01656, ADAMTS7P3, TRANK1, SCAF8, CLPSL2, NEDD8-MDP1,
LMO3, CD47, APOBEC4, ENSG00000268149, LOC105370777, ENSG00000242759, ENSG00000267173, AL449423.1, ENSG00000240777, FBXO3, ENSG00000259117, DSEL-AS1, MAP3K20, LOC101927551, NUP50, BAP1, ENSG00000266910, SMPD4BP, RNU4ATAC14P, ENSG00000157306, SNORD62A, MFRP, ESM1, CARD11-AS1, XG,
ZC3HC1, OR7A5, XPO5, LINC03020, C2CD4D, WDFY3-AS2, ENSG00000280406, H4C12, CYP51A1, PTPRT-DT, AC019254.2, AL450344.2, GNAZ, ENSG00000242262, ENSG00000243256, IRAK2, ENSG00000237169, CDH18, MILR1, ENSG00000279759, SOCS1, ENSG00000241556, AC106782.5, RBMS3-AS1, ENSG00000279811,
TMEM129, FAM163B, PDZD4, AL662797.1, MTUS1-DT, LCE4A, QRICH2, MIR502, SUSD3, ENSG00000258159, RGS3, ENSG00000256372, MS4A14, ENSG00000245526, TRIM49D1, ZNF141, SNX6, A2M-AS1, IGHJ5, ENSG00000211829, OR6C4, SREBF1, PPIL6, LGALS9, ENSG00000233033,
RPL31P2, TM6SF1, ENSG00000227585, AL365436.2, AF230666.1, TRAV12-2, HSPD1P12, ZIM3, LINC01950, NKAIN1, AC118754.2, LINC01486, ENSG00000228112, AC034223.1, AL669970.2, Z83839.2, LGALS12, SERHL2, AGBL1-AS1, DNTT, ZNF302, GLRX5, ENSG00000223847, FAM20C, ENSG00000252200,
DNPEP-AS1, SLC30A2, CLDND1, ENSG00000214904, ENSG00000278388, AC120498.2, CD34, TRAJ30, FHOD1, AC005609.5, LRRC74B, RN7SL570P, DTYMK, AJ006995.1, MIR210HG, SNORA13, ENSG00000279992, TPRXL, CHIA, ENSG00000276960, IZUMO1R, CYP1A2, AC107072.1, AC010776.2, PTPN4,
ENSG00000253794, MARK3P1, MCTP2, HECW2, ENSG00000235647, MRPS18B, ENSG00000245059, ANKS1B, ENSG00000250472, KIF2B, KRT10, ENSG00000166104, TPTEP1, LSM1, ENSG00000235514, LINC00473, ENSG00000277966, LOC124902105, SMARCB1, P2RY10, ENSG00000277108, MAMDC2-AS1, GPN2, RPL7AP80, FARSA-AS1,
LOC124901619, LOC101928627, WDR45, ARHGEF17-AS1, TMEM11-DT, MSH6, EME2, SESN3, TOP3A, TOGARAM1, LOC100506911, ENSG00000270814, RNFT2, ANP32A, NOP9, EFHC1, RERE, AC103843.1, SLC9B1, ENSG00000228144, ENSG00000231542, AC093864.1, ENSG00000213032, ENSG00000229917, LINC00619,
MIR4497, MIR4782, TMEM178B, GABARAPL1, RNF139-DT, ENSG00000244313, H3-3A, LOC388282, SSR1P1, RNU6-1065P, LOC124904522, AL391095.3, ENSG00000267506, ANKRD16, RPL21P111, RNU7-196P, RPL23, LOC124903670, ENSG00000226592, AC104457.2, ENSG00000234771, ENSG00000196085, CLDN14, HMGXB4, MIR548AA1,
ENSG00000270652, SNORD71, DPYSL3, THOC1, ENSG00000234036, MIR513A1, AL355803.1, RTKN2, AC006449.2, ENSG00000231069, ENSG00000259641, AC073127.1, IGHA2, HARBI1, LOC105372435, DPP10, ENSG00000220378, ENSG00000250074, ENSG00000269741, LOC100420116, ENSG00000271377, ENSG00000260657, ATP2C2, YPEL4, MYL9,
GPR148, ELP2, LOC101928335, AC242842.1, FAM107B, ENSG00000236323, RHBDD3, OBSCN-AS1, MIR3142, RNA5SP87, ADRA1B, ENSG00000283299, ITGA5, MIR126, ENSG00000177418, PRCC, DCAF12L2, AC084024.3, FBXO41, PHEX, LOC124903398, ENSG00000274702, LIPG, ENSG00000226952, ENSG00000108516,
RPL7AP83, OSTCP1, ENSG00000274903, PWWP3A, LINC01657, POM121L9P, RN7SL16P, DLX1, ACP2, COA5, HCG11, RMP24P1, IPO11, LOC101059974, AC105343.1, KMO, PHPT1, ENSG00000230101, IL3RA, MIR548AW, IGHVII-30-1, RN7SL480P, OCLN, AC025262.1, ENSG00000283354,
RNU6-840P, LINC01224, TCF21, FKBP8, ENSG00000260410, RNU6-1098P, ALMS1, AP003064.1, MBL1P, FMO5, AC019209.2, RTN2, AC004837.2, PNLIPRP1, PLIN4, COQ4, COX6A2, ARHGAP29-AS1, ENSG00000276141, ENSG00000228903, ESX1, AC022441.2, MIR1208, ENSG00000227195, RN7SKP62,
HMGB3P28, SAP30, ENSG00000267518, IAPP, ENSG00000270815, ASF1B, MTND1P14, PSMD6-AS1, SPCS1, ZNF101, RIMKLA, RPL12P34, RNU7-26P, CFAP157, ENSG00000280349, LINC02280, AL096803.4, LINC02461, RNU6-353P, SLC35B2, ENSG00000243300, CORO7-PAM16, MTCO1P27, AC133865.1, ENSG00000231699,
ENSG00000253394, AC109809.1, ENSG00000270912, LOC100131080, SNRPGP18, CRISPLD2, RNU4ATAC18P, CADM2, ENSG00000272834, ENSG00000250645, RNA5SP263, LINC01861, ENSG00000265293, UAP1L1, NAP1L5, ENSG00000170089, TRPC6P5, CCDC40, ZNF410, HNRNPMP1, AC005013.1, MYO19, AHI1-DT, ZBTB39, BUD23,
ENSG00000260157, CCDC14, RPS8P5, ENSG00000228847, PAQR5-DT, SMIM14-DT, CASC23, RPL31P6, AC022634.2, ENSG00000270419, ENSG00000230118, ABCC5-AS1, LOC124900452, ENSG00000226987, AC113133.1, ENSG00000250999, CD163L1, SLC16A2, ZNF385C, CCR12P, ENSG00000251309, ENSG00000261299, MRPL35P2, LACTB2-AS1, LAIR1,
LGALS7, ENY2, IRF4, RNU6-609P, EFNA3, HNRNPCP7, SNTB1, AC021016.3, LOC124900453, ENSG00000251161, AC025437.3, ENSG00000260101, LOC124903590, ENSG00000228548, ENSG00000234683, NQO2, HMCN1, ENSG00000243915, SUMO2P12, SMIM24, CSRP1-AS1, BRK1, MIR6779, AL606834.2, RN7SKP147,
RPL23AP39, TRIM9, NTRK3, PPIL3, LOC100507336, AP003550.1, C4BPA, RPSAP64, TRBJ2-4, UBAC1, RPL17P32, ENSG00000230710, HADHBP1, POLR3H, COL11A1, MIR6507, UBE2R2-AS1, CASP5, ENSG00000232218, ENSG00000259544, LRP1-AS, DDX43P3, KIFC1, LINC01810, ICAM5,
MTCO3P20, SAC3D1, ENSG00000218757, ZNF34, RN7SKP260, ABLIM2, AC138956.2, CRADD, DISC1, AC092667.1, ENSG00000213530, AC079600.3, SLC25A16, AL161729.2, CD40LG, ENSG00000235993, MLLT1, SPATS2, ENSG00000235060, RPS18P3, FAM76A, RPL4, NSMF, SERBP1, AL049833.1,
ENSG00000197912, AL162311.3, TAP1, PNKP, PACC1, MAP7-AS1, AL445218.1, CNKSR3, ENSG00000232101, GCDH, DHRS2, ENSG00000270385, RARS2, UCN2, MED25, TNRC18, RPL13P, ANKRD20A1, LOC105370409, FAM157A, RECQL5, SOX1, AC244021.2, ENSG00000232249, ENSG00000228807,
TMPRSS15, TC2N, PPP1R14A, ENSG00000260776, TRAJ27, CYP24A1, ENSG00000218986, AL357833.1, NTMT1, RNU6-1082P, AC114928.1, ENSG00000237609, CARNMT1, RCSD1, SPACA5, RNU6-638P, CTNNA1-AS1, AC074389.3, OR1L4, ENSG00000258591, ENSG00000146147, MMGT1, AC090952.2, CNFN, ME3,
ENSG00000283186, IGHV3-23, MIR3132, AC138028.4, PDCD7, CNOT10, LINC01047, ENSG00000261691, NEFL, ENSG00000229919, GLOD5, RNU6-682P, DTNBP1, PDHA1, ENSG00000224769, ENSG00000261420, MIR4710, RPS23P3, ABCB1, MIR199A1, R3HDM2, ENSG00000246575, USP38-DT, KRT18P17, CD44,
RUVBL2, RP1, SHB, DHX58, ZDHHC4P1, ENSG00000253582, SKIL, FOLH1, ENSG00000229104, HSH2D, EIF4EBP3, KIF1C, TMX4, RHPN2, FAM66B, PPIH, LOC105371956, ENSG00000217878, KCNA4, SNORA70C, RPS3AP42, MAP2K5-DT, IQSEC3P3, RNU6ATAC7P, NEB,
RPGR, RBM27, AC009878.1, KLK7, RNU6-1016P, RN7SKP68, RPS3AP30, ENSG00000230595, PRPF38B, ENSG00000264150, EPIST, RASSF3, LAMTOR3, ENSG00000231404, ENSG00000196661, TNPO1, TIFAB, LINC02420, AC103591.3, GPM6A, LDHAL6A, CASC18, LETMD1, AC006148.1, PDCL3P6,
HPD, LOC105370781, ZNF8-DT, LMCD1, ENSG00000258620, ADGRB3, AL357033.1, ENSG00000258810, RNU6ATAC15P, ENSG00000260848, ARMC2, NCAM1-AS2, LPO, AC011468.3, RPS13P8, AC010980.1, ATXN7L1, SERF1AP1, ERICH3, ENSG00000257331, AC241644.2, AC009495.3, LINC02652, RN7SL328P, ENSG00000257179,
STX11, C8orf88, ENSG00000232736, PPAT, MIR4302, HARS2, LAPTM4A, AP000911.1, LINC02480, ENSG00000255169, TAF8, ENSG00000230290, CIBAR2, RPS20P17, IL12A-AS1, ENSG00000274800, ZNF652-AS1, NWD1, ENSG00000243403, ENSG00000213489, MCUB, YTHDF3P1, RPS2P34, FBXO34-AS1, KMT5AP3,
RBMS1, ENSG00000279892, LINC01630, ENSG00000227799, ENSG00000272865, AC034102.3, ENSG00000270382, AL137246.1, ZNF556, TM7SF3, ENSG00000279262, AC004069.1, ENSG00000256211, AC019185.2, SHISA7, RPS29P4, HNRNPCP9, ZBTB43, FP325332.1, ENSG00000239831, ITIH1, CGGBP1, LINC02504, MIR298, ENSG00000258311,
EMILIN3, CCNO, RNFT1-DT, ENSG00000214578, KCNJ3, SPHK2, AL356133.2, ENSG00000225681, LOC107986837, RNASE6, ENSG00000280020, ENSG00000228175, SCN2A, ENSG00000235595, ENSG00000263146, ENSG00000260113, INPP4A, ZNF844, AC010883.1, AACS, RNA5SP28, SLC2A7, KRTAP2-3, LINC01743, SEPTIN11,
CLPX, H3P34, SNRPF, ENSG00000263307, ENSG00000236504, ENSG00000238132, SETDB2, LENG8-AS1, AC022960.2, SEC24B-AS1, NAV3, RNU1-65P, HMGB1P12, AC015802.3, ENSG00000277732, RO60, LINC01011, RNF150, FGF8, RN7SL49P, ENSG00000227725, CATSPERD, AP001107.6, CD46, FGD1,
SNORD43, AL160408.5, LOC101928881, PLCB3, ENSG00000235280, ENSG00000270209, SMIM11P2, SULT1B1, ICAM2, SNAPC3, RNU1-70P, PTGES3, ENSG00000228543, ENSG00000276375, CCDC141, POTEJ, RPS24P6, NOTCH1, ENSG00000253884, DNAJC3-DT, CPB2-AS1, MTCO3P30, AC091965.1, RPL5P32, KRT9,
ZNF730, ENSG00000229358, TSC22D1, ACRBP, ENSG00000223813, LOC124900533, ENSG00000213149, DERL2, ITGA7, IGHV1-17, ENSG00000274874, PHC1, AC103769.1, LOC124902709, PPP1R26, EPX, PDCL3, ATPSCKMT, GATB, DCXR-DT, BRIP1, ENSG00000230154, GPR6, LOC124900530, GINS4,
LOC729654, ENSG00000257582, LEMD3, ENSG00000259746, IL24, MIR4663, ENSG00000259051, AC022784.3, NDUFB2, TMEM265, ENSG00000255585, ENSG00000224486, OR2L8, OR2U2P, LINC02682, RN7SL461P, ENSG00000249206, MIR3657, ZNF575, ENSG00000251204, AC245014.1, PHC3, TRBC2, ENSG00000231793, CD52,
AC008551.1, FAM47B, CTNNA3, TRIM44, ENSG00000278513, GNRH2, NAA80, EEF1DP2, LINC00454, MIR495, NCAPD2, SNORA24B, AC008700.1, ENSG00000279490, ENSG00000224301, SNORD9, ENSG00000213981, ENSG00000259632, LOC102724551, ATIC, ENSG00000225486, SNORA55, SCAANT1, CES2, IL13,
HEMK2, ENOPH1, ZNF248, AC116667.1, ENSG00000234336, HLA-Z, LINC02649, OSR1, AC012485.1, CEPT1, PMVK, MYLK, TSPY26P, POLR2J4, NUFIP2, LINC01087, TREML2, RPL26P28, ENSG00000259358, CDH12, RN7SL608P, ENSG00000229831, RLIM, LINC01602, ENSG00000179101,
PRSS38, IL33R, ARHGEF38, ZC3H11D, RPSAP74, AC144833.1, AL020997.3, RNA5SP124, TUBAP1, ENSG00000228459, LOC100129367, LINC01427, RN7SL248P, ENSG00000225112, CA13, MTND4P2, AC002480.1, ENSG00000226862, ENSG00000250602, MIS18A, ENSG00000225947, Z93930.3, TCP10L, NUP42, RRP36,
TPRKBP2, LINC01612, ENSG00000224948, AC011595.2, ENSG00000258967, TSGA10, ENSG00000218018, DACT3-AS1, ENSG00000235189, ZNF547, CIP2A, TINAG, HSD17B11, ENSG00000226356, ENSG00000259441, AL158151.4, IQSEC1, FRYL, AC073912.2, OR5BA1P, EEF1A1P47, SATB2, ENSG00000220925, ENSG00000227087, RNU2-27P,
ENSG00000259461, PRKCH-AS1, GPR135, NR2E3, ENSG00000271275, ENSG00000264066, AC005746.1, GCAWKR, ENSG00000226233, MIR4636, ANKRD39, ZEB2-AS1, TAGLN2, SNHG16, AC005722.4, MATN4, RNU7-59P, ENSG00000212769, PLXNB2, RNU4-77P, LOC100421273, NF1P6, OR8X1P, AC002519.1, NKRF,
LINC01117, ENSG00000260622, AC106820.3, CBR4, ENSG00000226048, LOC105373888, LOC100533667, URI1, RPL6, ZNF396, ENSG00000264630, RPS26, AC091180.4, LNCARSR, RDH16, RNPC3P1, AC073896.4, BPIFB9P, AC116351.2, KCNE5, FAM131A, RPS27AP19, AC004943.1, HSP90B3P, RASL11B,
ENSG00000280046, NANOS1, AL031665.2, H2BP3, LOC105372165, SHE, FCRLB, ENSG00000271919, ENSG00000248422, MT-CO2, CATSPERG, ENSG00000270623, NDP, ZNF614, ENSG00000237170, ADGRG3, NAP1L5P1, RNU6-936P, MYLK2, AC092807.3, SLC22A12, JMJD4, PRR18, MASTL, ENSG00000232185,
SPOCK1, LDHAL6B, BMAL2-AS1, ENSG00000258415, FDX2, RNU6ATAC4P, MAN2A2, ENSG00000280347, FBXO42, SPINK2, ENSG00000230641, PFDN2, ENSG00000280151, ENSG00000270008, MIR4432, WDR5B-DT, ENSG00000272277, AL353651.2, FGF18, RPL11P3, NLRP12, SLC25A48, TRAV29DV5, ENSG00000172799, FNDC1-AS1,
AP003476.1, AC016588.1, ABALON, YAE1, OR6V1, AP000785.1, AC004080.2, FOXP1, LY9, ENSG00000242675, LRRC9, ICAM4-AS1, DSCC1, SNORA44, AC005154.4, LOC100133102, LOC100420119, AL357078.2, USP14, ZNF836, POPDC1, ENSG00000235513, REEP6, PPP2R5CP, DKKL1,
WDR13, ENSG00000241990, ADH1C, LAP3P1, GUCA2B, RBMX2, AC015674.1, ENSG00000229938, KIAA1143, RN7SKP121, TOB1-AS1, ENSG00000244619, RPL7P18, SLC17A7, ENSG00000235072, AL591441.2, RPL21P18, SRPX2, PABPC4-AS1, PSMG1, HMHB1, SSPOP, SERPINF2, AL132642.1, CDKL5,
ENSG00000283023, KAZALD1, TUFT1, ENSG00000259093, STAT6, NOX4P1, ENSG00000239967, IGHV3-7, HSPA8, PAX5, RNA5S17, GPR75-ASB3, NLGN4X, AC073343.2, ENSG00000213763, GPR18, RNA5SP200, REC114, ENSG00000267629, ENSG00000259318, LINC01872, CHCHD6, SLC35G6, SOX17, AL118556.1,
AC015977.2, TRIM3, ENO1, DCAF7, AP3S1P1, TOLLIP-DT, ABCA1, AL360182.2, MIR4776-1, LINC01090, MYH8, ENSG00000225022, ENSG00000275315, TMEM88, EGOT, SCIN, FSIP1, CLEC16A, ENSG00000251249, GVINP2, ENSG00000236900, PDYN-AS1, ADGB-DT, ADAMTS6, AC084125.3,
ENSG00000236015, NEGR1, LINC00942, LINC00533, AL589990.1, ENSG00000232542, MRPS17, AC012574.1, ENSG00000231210, SCART1, ICE1, TMEM51, LOC105372441, ENSG00000283251, ENSG00000214823, TMEM271, AL355816.2, SOCS7, AC037486.1, KRR1, ENSG00000231599, PURB, LINC03053, ENSG00000260545, AL139280.1,
LOC100421622, AC091917.2, ELK3, ADAM32, ENSG00000230198, SMIM18, CEBPE, ENSG00000178556, AMMECR1L, CEND1, OR51F3P, TRAV12-1, RPS20P23, AC027682.2, LINC01555, MS4A4E, LRRC51, SLC6A19, ELOCP18, AP006621.2, LINC00973, PRELID1P1, CCL27, HDAC5, AC024884.2,
OR2I1, GTF2I, MIR5087, MTND4P15, CHGB, TRAJ7, ENSG00000279380, CFHR4, RPL36AP21, RNA5SP339, ISX, SEL1L3, SLCO4A1, PFN4, ENSG00000228547, ENSG00000229435, RNF212B, ENSG00000254887, UNC119B, TMEM178A, ENSG00000258894, ENSA, TRIP11, ENSG00000230658, RPL31P63,
EXOC1L, RPL34P17, PIGX, SAPCD1, AHCYP5, LOC101929460, ENSG00000224928, ENSG00000253234, AKAP10, LINC02563, LOC124903413, ENSG00000240271, ENSG00000188850, ENSG00000211673, UTY, LEPROT, ENSG00000224007, ELOCP31, AC011363.1, ENSG00000281523, AC008878.3, AP003501.1, RNU6-626P, LINC02029, ENSG00000248458,
GCNT1, AL355994.3, PRDM5, ENSG00000249516, ENSG00000233838, NCF4, AC116337.3, AL445493.3, AC008011.2, ROCK2, MIR4524B, SH3TC2, LINC02240, STARD13, TEX54, ENSG00000261553, ENSG00000224415, AL358472.3, ERICH6, ENSG00000249069, MED21, AC027335.1, CCL22, ENSG00000279698, AL008718.2,
STOX1, ZNF177, ENSG00000263311, PDIA3, OR52P1, EIF3A, PDAP1, ENSG00000262651, ENSG00000250290, ACAD9, INPP5F, TTC39A-AS1, MIR3934, IL18BP, KIF25, AC037459.3, IGHV2-5, MTMR8, GPX5, IGHV3-64D, RNA5SP218, AL359979.1, SACK1B, AC079949.1, AC039056.2,
LINC02080, ENSG00000227713, AC124283.1, ENSG00000243584, POLR2L, MIR5704, SLC2A12, ERN1, ENSG00000265313, MS4A4A, ENSG00000251015, TRMT10BP1, ZNF416, LSM14B, LOC100422441, FAM24B, ULK3, TRBV7-7, ENSG00000225674, FLT3, ENSG00000225183, LINC01260, MYH11, ERP29, ENSG00000278650,
ENSG00000280991, LYSET, AC006249.1, MSH5-SAPCD1, NEU1, RNA5SP296, ENSG00000250761, RPL17P48, LINC01564, ENSG00000225513, IBTK, WDR41, RNU6-649P, HAPLN2, GAPDHP52, AL133299.1, PNN-AS1, OR10D3, ENSG00000224311, ENSG00000214111, ENSG00000276304, ENSG00000213003, ENSG00000236646, AL035425.3, KCNJ8,
LINC02098, AC017083.2, LRRC56, DDX39B-AS1, RPL7AP17, KLRC1, ENSG00000229596, DUOX1, ENSG00000229468, ERLEC1, COL2A1, LOC105376060, TCF12, NDUFV2, ENSG00000271338, AC079907.1, MIR4483, TMEM232, LRTM2, HMGCS2, TSIX, RGS14, LOC124900309, RNU1-14P, AC010504.1,
AC068135.2, IRAG1, MIR668, RPL26P20, ENSG00000279534, ZNF431, AC114956.1, AC024270.2, RPL31P24, ALG9, PCNT, PCLO, RRN3P3, SGPP2, TENT4B, TOB1, ENSG00000279129, ENSG00000255563, OR6M2P, AC100832.2, LINC01684, LINC02545, LINC02609, AC012417.1, AMFR,
ENSG00000255508, RNF6, MIR203A, ENSG00000238231, ENSG00000261864, RNU6-1013P, ENSG00000249047, TOM1L2, NSMCE1, LOC102723566, GLE1, AKIP1, HOOK1, AL158163.1, AC211433.2, MYH15, ENSG00000242255, GIMAP1-GIMAP5, RN7SL600P, ENSG00000228667, LINC02985, POMGNT1, ACVR2A, RN7SKP40, AL021153.1,
EOMES, ZNF19, KRTAP4-1, ENSG00000189002, DIPK1B, TREML1, SEC62, CAMTA2, AL022396.1, OR7E129P, COLEC10, MAP2, RNU6-206P, ENSG00000232546, AC117394.2, ENSG00000270802, LOC286177, FOXO4, IGHV5-78, RPS27AP2, ENSG00000227487, ATXN3, RPS15AP11, RAB3C, ENSG00000278055,
USP35, ZNF397, MKNK2, SLC67A1, ENSG00000278993, ENSG00000227753, AL353615.1, GATA3-AS1, ENSG00000257839, SCAT1, RSPH14, ENSG00000270287, SELENOK, RNU6-86P, MPHOSPH9, MCEE, SQLE, HINFP, ENSG00000237444, SLC25A37, HSBP1, LOC124900366, ENSG00000243686, LOC100505774, RPL31P62,
RPS18P7, RN7SL464P, AMMECR1LP1, ENSG00000213857, RNASEH2A, RNU6-610P, ENSG00000283430, HSPA12A-AS1, CASP3P1, FAM180B, ENSG00000241984, AC113189.1, RNA5SP179, WDR20, ATOSB, ENSG00000259106, ENSG00000256448, AC025162.2, LINC01704, GAPDHP22, ENSG00000279829, PCSK4, ZNF770, AL139237.1, ENSG00000255145,
ENSG00000237929, FAT2, ARSK, PINCR, LINC00656, LCN6, PLXNC1-AS1, ENSG00000277143, RNU7-164P, ZNF44, ALKAL2, NEDD8, LOC100287290, C19orf85, LPAR2, LINC01641, LINC02527, ENSG00000226961, ENSG00000228737, ENSG00000250900, AC090651.1, VIM, SHISAL2B, ENSG00000236085, ENSG00000235058,
CFAP44-AS1, EBLN2, SYNAGE, ENSG00000228839, AC005303.1, GABPA, LINC00343, FAM110C, EAF1, NRARP, AL117341.1, RNU6-1188P, SMTN, LINC00427, LINC00237, AC145625.1, MTCO1P47, ANKRD26P4, PHYHIP, TRIM31, RPS15AP19, MTERF1, ENSG00000213888, ENSG00000238094, PTGS1,
ENSG00000253618, AC008877.1, FCAR, APEX1, CD83, PHACTR2P1, ASGR1, LOC105375623, AL512785.1, LOC105372209, RPL34P26, ENSG00000269373, ENSG00000232305, ZNF540, NCS1, ENSG00000276418, IFITM3P2, LINC01132, NFYA, ENSG00000236030, C2orf42, UGT1A3, AL590609.3, AL365356.3, ELOBP4,
PLEKHA1, VWC2L, LINC01413, AC079298.1, AC006026.3, B3GALT5, MIR3178, AC009812.1, ENSG00000254002, AL355076.2, Z82244.1, MTND4LP2, RN7SKP169, STXBP6, FAF1-AS1, ENSG00000227245, ENSG00000279609, ENSG00000271190, ENSG00000277973, AC105219.2, KHDRBS3, LCAT, FAM222A-AS1, ADAM22, AMPD2
